# APMAP

Organism: Homo sapiens
Source: Harmonizome dataset Pathway Commons Protein-Protein Interactions
Set type: interacting protein
Association: protein-protein associations from low-throughput or high-throughput protein-protein interaction data
Measurement: association by data aggregation

adipocyte plasma membrane associated protein.  (NCBI Entrez Gene Database, 57136)

Genes (440):
CCT5, GAPDH, PRKAR2A, NDUFS3, PSAP, LAMP1, SCCPDH, AGPS, XPO1, AHSG, GDPD1, PLA2G15, RAB5C, PTPN1, SCO2, AIFM1, SUMO1, GRPEL1, LDHB, PPIF, TUBB, CYC1, DYNC1LI1, RPL3, LAMC1,
ENO1, MED12, SRP68, SCFD1, CCT4, SRPK1, BTN2A1, HSPH1, HBA2, ATP2A3, GANAB, UBC, SLC25A12, WRNIP1, MED9, STT3A, ARF4, KLHDC2, SPTLC2, PGK1, TUBA1C, PPT1, FAR1, UBD, NEDD8,
AHCY, MTDH, TPM1, P4HA1, DES, TRIP13, SLC25A3, PHB2, RHOC, PGAM1, DNAJA2, RFC3, VAC14, HEXA, MDM2, SFXN1, CTTN, FSCN1, ALDH3A2, ITGA2, LOXL3, ATP1B3, PHB1, PCNA, GBA1,
RAB7A, TREML2, ITGA5, EIF5A, CAP1, HNRNPH1, ATP1A1, KRT18, NCLN, RAB14, COMT, NIPSNAP1, CDK19, EEF2, POLR2A, BTD, ERP29, NACA, RAB2A, TPM3, YWHAQ, MED20, SLC7A5, PLOD3, TMEM161A,
NUP93, LMAN2, ASAH1, SLC25A13, GNB2, MED13, TBCD, DPM1, GUSB, DNASE2, COPA, PIKFYVE, SCARB2, TUFM, STT3B, RASA4, COL5A1, ATAD3B, ITGB1, PTGES2, ATP5PB, UQCRC2, YWHAB, STIP1, NPC1,
RAB8A, PPP6C, ESYT1, B3GNT1, CCT2, CLCC1, ATP5PO, RAI14, ACSL4, FAF2, ANXA3, MED13L, CS, P4HTM, CANX, ADGRE5, GCN1, GNPAT, GLUD2, ATP2B4, MED8, UBE3C, ITGA3, NDUFS2, CCNC,
RTN4, GNS, UQCRC1, FKBP9, CLIC1, DPP7, ATR, ARFGEF2, ACSL1, SEC61A1, AKAP8L, EMC1, MYL6, MED27, RPN1, TTI1, ITGB4, CLN5, CALU, VDAC2, ANXA5, SLC3A2, HSP90AB1, IGF2R, LRRC59,
SRPRB, PYCR2, EYS, SUN2, S100A2, VDAC1, CLPB, TPM4, POLR2B, CYCS, SHMT2, BSG, ATP6AP1, L1CAM, TFRC, PLOD1, OAT, AFG3L2, ERO1A, EMD, SLC2A1, TACSTD2, PRDX3, VIM, RAB11A,
TNPO1, EEF1D, GOLGA2, MED25, PPIA, GAA, SERPINH1, KRT8, STOM, ATAD3A, SQOR, CYP51A1, SMC3, DNAJB12, DHRS7, PIGS, TUBB4A, HACD3, XPO5, TOMM70, HSPA13, SEL1L, HSPD1, DHCR7, FOLR1,
NSDHL, POFUT4, ACSL3, PTOV1, LPCAT1, MARCKS, MOGS, SIAE, SERPINA1, GLUD1, SLC25A5, PDIA3, CD276, CD36, LGALS3BP, SCARB1, PLOD2, YWHAG, ACADVL, S100A10, VPS37C, SACM1L, MED24, DNAJA1, HSD17B12,
TIMM50, SMC1A, CAD, NCSTN, HSP90B1, PCYOX1, HSPE1, TMED9, HM13, NCEH1, SUMF1, VAT1, GSTP1, CTSD, CLPTM1, SETD3, LDHA, COPB2, PLXNB2, HSPA1B, TCP1, DYNC1H1, P3H1, CD44, LAMA5,
GLMP, TXNDC15, AHNAK, LMBR1, PCBP1, SRP72, IMMT, HSPB1, TMX3, HLA-C, TRAP1, ACTN1, COLGALT1, PIGR, TOR1AIP1, PGAM5, PSMD2, S100A11, PGRMC2, ANXA1, MED17, FBXO6, CYB5R3, NLRX1, HSPA8,
TM9SF4, CLPX, MYDGF, CRTAP, HYOU1, YWHAZ, UNC45A, SFN, TPP1, PHGDH, FKBP10, ARFGEF1, IPO8, MED14, DDX20, MED4, A2M, LNPEP, BCAP31, MAN2B1, SUCLA2, SPTLC1, HK1, RAB6A, DDOST,
LAMP2, IPO7, SPAG5, MED26, ATP5F1B, FBN1, SGSH, ITGAV, KPNA2, TIMM9, CIP2A, TMED10, ATF2, TMX1, HADHA, NOP58, PDIA4, ECE1, RAB4A, TPBG, TXNDC5, MED23, TUBB4B, DYNC1I2, FH,
PSMC6, YME1L1, TRIM28, ESYT2, DYNC1LI2, DSG1, KRT7, ATP5F1A, CSTF1, ALDOA, RUVBL1, EPHX1, MON2, VCP, COPB1, FUBP1, DLD, MDN1, PGRMC1, BASP1, RAB5B, CTNNB1, PIGT, PRKDC, MTX1,
HADHB, CERS1, RAD23B, RAB2B, DDX39B, NOMO1, ACP2, FANCD2, HUWE1, CTNND1, RPL14, ATP2A2, SSR1, PKM, TSPEAR, MED15, MED16, ATP5F1C, ARL8B, HAX1, PPIB, FDFT1, OSBPL8, YWHAE, DDB1,
HEATR1, VAPA, CFL1, TBC1D15, RDH11, ADNP, DHRS7B, RDH13, SEC22B, P4HB, CAPRIN1, NUP210, CALR, NME2P1, VDAC3, LRPPRC, AUP1, HSP90AA1, ARF1, CD109, MED29, GPAT4, TRAFD1, NUP205, LETM1,
CALM1, PODXL2, SMAD3, CCT3, SCAMP3, GLS, PFN1, TPI1, CLU, M6PR, TUBA1B, TAGLN2, HECTD1, PRDX5, MDH2

Link: http://www.ncbi.nlm.nih.gov/gene/57136
